Organism: Homo sapiens
Source: Enrichr library Rummagene signatures
Set type: gene sets mined from supplementary tables of open-access papers
Resource: https://rummagene.com/

Labelled up (107):
- DPPA4 (developmental pluripotency associated 4)
- H1-10 (H1.10 linker histone)
- TRIR (telomerase RNA component interacting RNase)
- ZNF362 (zinc finger protein 362)
- NENF (neudesin neurotrophic factor)
- KHDC1 (KH domain containing 1)
- UBE2M (ubiquitin conjugating enzyme E2 M)
- PACRGL (parkin coregulated like)
- EFHD1 (EF-hand domain family member D1)
- RPS2 (ribosomal protein S2)
- HES1 (hes family bHLH transcription factor 1)
- CCZ1B (CCZ1B vacuolar protein trafficking and biogenesis associated)
- PSIP1 (PC4 and SRSF1 interacting protein 1)
- INSR (insulin receptor)
- USP43 (ubiquitin specific peptidase 43)
- ASS1 (argininosuccinate synthase 1)
- TMEM160 (transmembrane protein 160)
- NDUFC1 (NADH:ubiquinone oxidoreductase subunit C1)
- SLPI (secretory leukocyte peptidase inhibitor)
- ID1 (inhibitor of DNA binding 1)
- SSX2IP (SSX family member 2 interacting protein)
- CCZ1 (CCZ1 vacuolar protein trafficking and biogenesis associated)
- ADA (adenosine deaminase)
- ZNF836 (zinc finger protein 836)
- KHDC1L (KH domain containing 1 like)
- LPGAT1 (lysophosphatidylglycerol acyltransferase 1)
- ZCCHC2 (zinc finger CCHC-type containing 2)
- ARHGAP19 (Rho GTPase activating protein 19)
- DPP4 (dipeptidyl peptidase 4)
- CARMIL1 (capping protein regulator and myosin 1 linker 1)
- WNT7A (Wnt family member 7A)
- GNPNAT1 (glucosamine-phosphate N-acetyltransferase 1)
- PIK3CA (phosphatidylinositol-4,5-bisphosphate 3-kinase catalytic subunit alpha)
- TENT4B (terminal nucleotidyltransferase 4B)
- KNOP1 (lysine rich nucleolar protein 1)
- ZNF296 (zinc finger protein 296)
- RPL9 (ribosomal protein L9)
- EIF5AL1 (eukaryotic translation initiation factor 5A like 1)
- GALNT10 (polypeptide N-acetylgalactosaminyltransferase 10)
- DUSP6 (dual specificity phosphatase 6)
- B3GNT7 (UDP-GlcNAc:betaGal beta-1,3-N-acetylglucosaminyltransferase 7)
- COX7B2 (cytochrome c oxidase subunit 7B2)
- ATAT1 (alpha tubulin acetyltransferase 1)
- FABP3 (fatty acid binding protein 3)
- PMS1 (PMS1 homolog 1, mismatch repair system component)
- SCRIB (scribble planar cell polarity protein)
- SMAD4 (SMAD family member 4)
- FXYD4 (FXYD domain containing ion transport regulator 4)
- WNT11 (Wnt family member 11)
- EML2 (EMAP like 2)
- PDSS1 (decaprenyl diphosphate synthase subunit 1)
- ABHD12B (abhydrolase domain containing 12B)
- DHRS11 (dehydrogenase/reductase 11)
- STAG3 (STAG3 cohesin complex component)
- GATA6 (GATA binding protein 6)
- BRD9 (bromodomain containing 9)
- PAM16 (presequence translocase associated motor 16)
- BATF (basic leucine zipper ATF-like transcription factor)
- CDR2 (cerebellar degeneration related protein 2)
- ZC3HAV1 (zinc finger CCCH-type containing, antiviral 1)
- ZNF267 (zinc finger protein 267)
- MACROH2A1 (macroH2A.1 histone)
- PPDPF (pancreatic progenitor cell differentiation and proliferation factor)
- PABPC1 (poly(A) binding protein cytoplasmic 1)
- MET (MET proto-oncogene, receptor tyrosine kinase)
- SMN2 (survival of motor neuron 2, centromeric)
- ENDOG (endonuclease G)
- RPS28 (ribosomal protein S28)
- GAL (galanin and GMAP prepropeptide)
- DPF2 (double PHD fingers 2)
- RNF39 (ring finger protein 39)
- EIF5A (eukaryotic translation initiation factor 5A)
- ZNF841 (zinc finger protein 841)
- DBR1 (debranching RNA lariats 1)
- PITPNC1 (phosphatidylinositol transfer protein cytoplasmic 1)
- SAPCD2 (suppressor APC domain containing 2)
- LY6G6C (lymphocyte antigen 6 family member G6C)
- NOP58 (NOP58 ribonucleoprotein)
- PPP2R3C (protein phosphatase 2 regulatory subunit B''gamma)
- LARP7 (La ribonucleoprotein 7, transcriptional regulator)
- CDKN3 (cyclin dependent kinase inhibitor 3)
- FOXR1 (forkhead box R1)
- EPSTI1 (epithelial stromal interaction 1)
- MMACHC (metabolism of cobalamin associated C)
- DCK (deoxycytidine kinase)
- GPALPP1 (GPALPP motifs containing 1)
- NEK2 (NIMA related kinase 2)
- HPF1 (histone PARylation factor 1)
- CBX3 (chromobox 3)
- PNN (pinin, desmosome associated protein)
- MYORG (myogenesis regulating glycosidase)
- EPB41L1 (erythrocyte membrane protein band 4.1 like 1)
- MPHOSPH8 (M-phase phosphoprotein 8)
- RNF125 (ring finger protein 125)
- HMGB2 (high mobility group box 2)
- PARP16 (poly(ADP-ribose) polymerase family member 16)
- CHCHD10 (coiled-coil-helix-coiled-coil-helix domain containing 10)
- LLPH (LLP homolog, long-term synaptic facilitation factor)
- INO80B (INO80 complex subunit B)
- BASP1 (brain abundant membrane attached signal protein 1)
- SMN1 (survival of motor neuron 1, telomeric)
- SLX9 (SLX9 ribosome biogenesis factor)
- PABPC3 (poly(A) binding protein cytoplasmic 3)
- SLC29A2 (solute carrier family 29 member 2)
- PODXL (podocalyxin like)
- DDX18 (DEAD-box helicase 18)
- PACC1 (proton activated chloride channel 1)

Gene list: PMC9528977-supp Gr.276665.122 Supplemental Table S3.xls-T Polar Vs C Polar Up-Up-regulated DEG Between Control And Glucocorticoid Treated Embryos In Polar
Study: PMC9528977
